Organism: Caenorhabditis elegans
Source: WormBase phenotype annotations

Genes whose perturbation gives this phenotype (3):
- elt-2 (Transcription factor elt-2): (RNAi) WBPaper00059970
- mogs-1 (Mannosyl-oligosaccharide glucosidase): (RNAi) WBPaper00042571
- unc-63 (Acetylcholine receptor subunit alpha-type unc-63): (allele) WBPaper00042060

Phenotype: protein glycosylation variant
Animals exhibit variations in the degree to which some proteins are glycosylated, compared to controls.
Identifier: WBPhenotype:0002429
Parent terms: is a protein modification variant
